X-linked atrophic macular degeneration
Homo sapiens, Rat Genome Database disease ontology annotations

A macular degeneration characterized by macular atrophy causing progressive loss of visual acuity with minimal peripheral visual impairment that has material basis in hemizygous mutation in RPGR on chromosome Xp11.4.

Identifier: DOID:0112157
Parent terms: is a X-linked recessive disease; is a X-Linked Macular Dystrophy
Evidence codes: IAGP association of genotype and phenotype

Genes annotated directly (1):
- RPGR (retinitis pigmentosa GTPase regulator): IAGP from OMIM; IAGP from ClinVar PMID:10932196; IAGP from ClinVar PMID:12160730; 3 more
